Organism: Caenorhabditis elegans
Source: WormEnrichr library GO Biological Process AutoRIF Predicted zscore
Set type: genes predicted for the term from their co-expression with genes already linked to it

Genes (200):
K05F1.6, pghm-1, cdka-1, dmsr-1, cab-1, gbb-1, rimb-1, F25E5.16, unc-77, frpr-18, unc-14, nlp-18, cha-1, cah-6, pll-1, nep-11, npr-3, cal-4, qui-1, flp-9, rbf-1, aexr-3, trk-1, lgc-39, sul-2,
F28E10.1, dop-2, snt-4, nlp-8, F54G2.1, ilcr-1, mec-18, unc-36, ccb-1, flp-1, marc-5, T12A7.2, npr-10, camt-1, sipa-1, arrd-17, unc-17, DH11.5, unc-18, amt-3, npr-7, mpz-1, F19C6.3, ubc-17, kin-1,
apt-9, W05H12.1, tyra-3, unc-13, pdf-1, snt-3, drn-1, dyn-1, abts-3, unc-7, sue-1, mgl-3, gpcp-1, glb-25, F10E7.9, F58H1.7, egl-2, lgc-58, H10E21.5, glb-24, aex-3, K09E4.4, tpa-1, frpr-5, arcp-1,
mfsd-6, ZK721.3, zig-5, mec-1, twk-17, pdfr-1, T07F12.4, madd-4, H01G02.3, nca-2, lgc-56, ida-1, cest-19, nlp-14, jip-1, lite-1, cmk-1, lge-1, ncx-4, sbt-1, tom-1, dop-5, unc-25, ssr-2, unc-10,
unc-64, K02F2.5, unc-41, clh-2, unc-104, tag-180, glr-5, frm-8, unc-9, gbb-2, gar-2, T28D6.5, ckr-1, eat-4, rab-3, syd-1, npr-2, nhr-1, VM106R.1, npr-16, prhg-1, gar-1, F32B5.7, exp-2, pde-3,
daf-5, trp-2, C26D10.6, kcnl-1, nep-21, pitp-1, dop-3, nrsn-1, dgk-5, lim-9, unc-2, jnk-1, aat-5, F21D12.3, cho-1, shl-1, seb-3, nssp-61, nanp-1, srsy-2, tbc-16, nssp-60, dmsr-8, nrx-1, clip-1,
nssp-70, sol-1, unc-103, ckr-2, glc-3, slo-2, dgk-1, F20D6.8, plc-1, unc-43, scd-2, nlp-1, ZK265.7, ZC581.9, sta-1, pde-1, egl-8, rgs-6, tax-6, flp-18, C03H5.6, kcnl-3, gpa-7, ptl-1, frpr-9,
gpa-3, olrn-1, npr-27, daf-37, unc-79, tbc-8, kvs-3, snt-1, kcc-2, nep-26, unc-80, dop-1, acy-2, lev-10, npr-18, cpx-2, unc-1, cpna-5, unc-58, nlp-13, pde-4, Y54G2A.26, F54C9.7, F20A1.4, egl-21

Set: adrenergic receptor signaling pathway (GO:0071875)
